Organism: Mus musculus
Source: Gene Ontology annotations
Aspect: biological process
Evidence codes: IMP mutant phenotype

Genes annotated directly (1):
- Pax6 (paired box 6): acts upstream of or within, IMP (results in formation of future forebrain) PMID:9169845

GO term: forebrain-midbrain boundary formation
The process whose specific outcome is the creation of the forebrain-midbrain boundary.
Identifier: GO:0021905
Parent terms: is a formation of anatomical boundary; is a animal gross anatomical part developmental process; part of rostrocaudal neural tube patterning
